Gene list: MP_ABNORMAL_MUSCLE_CELL_RESPIRATION
Species: Mus musculus
Database: MSigDB 2026.2.Mm, Mammalian Phenotype Ontology
Description: anomaly in the muscle cells in the enzymatic release of energy from organic compounds (especially carbohydrates and fats) which either requires oxygen (aerobic respiration) or does not (anaerobic respiration)
Exact source: MP:0014906

Members (23):
- Aifm1 (apoptosis-inducing factor, mitochondrion-associated 1)
- Angel2 (angel homolog 2)
- Atpaf1 (ATP synthase mitochondrial F1 complex assembly factor 1)
- Cdk5rap1 (CDK5 regulatory subunit associated protein 1)
- Clpp (caseinolytic mitochondrial matrix peptidase proteolytic subunit)
- Coq6 (coenzyme Q6 monooxygenase)
- Cox7a1 (cytochrome c oxidase subunit 7A1)
- Dguok (deoxyguanosine kinase)
- Dnajc15 (DnaJ heat shock protein family (Hsp40) member C15)
- Dnm1l (dynamin 1-like)
- Ecsit (ECSIT signalling integrator)
- Fmc1 (formation of mitochondrial complex V assembly factor 1)
- Lamp2 (lysosomal-associated membrane protein 2)
- Lep (leptin)
- Mrps34 (mitochondrial ribosomal protein S34)
- mt-Nd6 (NADH dehydrogenase 6, mitochondrial)
- Pdss2 (prenyl (solanesyl) diphosphate synthase, subunit 2)
- Polg (polymerase (DNA directed), gamma)
- Ptcd2 (pentatricopeptide repeat domain 2)
- Pten (phosphatase and tensin homolog)
- Sod2 (superoxide dismutase 2, mitochondrial)
- Stmp1 (short transmembrane mitochondrial protein 1)
- Tecrl (trans-2,3-enoyl-CoA reductase-like)
